microRNA set: GPR22
Species: Homo sapiens
Database: miEAA, miRTarBase mature

microRNAs (4):
- hsa-miR-26b-5p
- hsa-miR-335-5p
- hsa-miR-4317
- hsa-miR-4668-3p
